Organism: Homo sapiens
Source: miEAA, NPInter mature

microRNAs (32):
hsa-miR-1-3p hsa-miR-1262 hsa-miR-1323 hsa-miR-141-3p hsa-miR-1827 hsa-miR-25-3p hsa-miR-29a-3p hsa-miR-29b-2-5p hsa-miR-29c-3p hsa-miR-3121-3p hsa-miR-3128 hsa-miR-3137 hsa-miR-3165 hsa-miR-3173-3p hsa-miR-32-3p hsa-miR-330-3p hsa-miR-4312 hsa-miR-4320 hsa-miR-449b-3p hsa-miR-449c-3p hsa-miR-485-3p hsa-miR-511-5p hsa-miR-548o-3p hsa-miR-574-3p hsa-miR-578
hsa-miR-628-3p hsa-miR-643 hsa-miR-655-3p hsa-miR-767-3p hsa-miR-876-3p hsa-miR-92a-1-5p hsa-miR-92b-3p

microRNA set: TET2
